Organism: Candida albicans SC5314
Source: Gene Ontology annotations
Aspect: biological process
Evidence codes: IBA biological aspect of ancestor

Genes annotated directly (1):
- CGR1 (Cgr1p): involved in, IBA

Further genes annotated to more specific terms (3):
CMK2, MKC1, MKK2

GO term: regulation of calcium-mediated signaling
Any process that modulates the frequency, rate or extent of calcium-mediated signaling, the process in which a cell uses calcium ions to convert an extracellular signal into a response.
Identifier: GO:0050848
Synonyms: regulation of calcium-mediated signalling
Parent terms: is a regulation of intracellular signal transduction
Regulates: regulates calcium-mediated signaling
Child terms with annotated genes: negative regulation of calcium-mediated signaling (1); positive regulation of calcium-mediated signaling (2); regulation of calcineurin-mediated signaling (1)
